# regulation of neutrophil migration

Organism: Homo sapiens
Source: Gene Ontology annotations
Aspect: biological process
Evidence codes: IBA biological aspect of ancestor; IMP mutant phenotype

Any process that modulates the frequency, rate or extent of neutrophil migration.

Genes annotated directly (1):
- RAC2 (Rac family small GTPase 2): involved in, IMP PMID:21167572; IBA

Further genes annotated to more specific terms (40):
- ADAM8 (ADAM metallopeptidase domain 8)
- BST1 (bone marrow stromal cell antigen 1)
- C1QBP (complement C1q binding protein)
- C3AR1 (complement C3a receptor 1)
- C5AR1 (complement C5a receptor 1)
- C5AR2 (complement C5a receptor 2)
- CAMK1D (calcium/calmodulin dependent protein kinase ID)
- CCL19 (C-C motif chemokine ligand 19)
- CCL21 (C-C motif chemokine ligand 21)
- CCR7 (C-C motif chemokine receptor 7)
- CD74 (CD74 molecule)
- CD99 (CD99 molecule (Xg blood group))
- CXCL8 (C-X-C motif chemokine ligand 8)
- DAPK2 (death associated protein kinase 2)
- DNM1L (dynamin 1L)
- DPP4 (dipeptidyl peptidase 4)
- EDN1 (endothelin 1)
- FUT4 (fucosyltransferase 4)
- FUT7 (fucosyltransferase 7)
- IL23A (interleukin 23 subunit alpha)
- JAM3 (junctional adhesion molecule 3)
- MCU (mitochondrial calcium uniporter)
- MDK (midkine)
- MIR223 (microRNA 223)
- MOSPD2 (motile sperm domain containing 2)
- MPP1 (MAGUK p55 scaffold protein 1)
- MRGPRX2 (MAS related GPR family member X2)
- MYO1F (myosin IF)
- NCKAP1L (NCK associated protein 1 like)
- PERP (p53 apoptosis effector related to PMP22)
- RAC1 (Rac family small GTPase 1)
- RIPOR2 (RHO family interacting cell polarization regulator 2)
- RTN4 (reticulon 4)
- SLAMF8 (SLAM family member 8)
- SLIT2 (slit guidance ligand 2)
- THBS4 (thrombospondin 4)
- TIRAP (TIR domain containing adaptor protein)
- TNFAIP6 (TNF alpha induced protein 6)
- XCL1 (X-C motif chemokine ligand 1)
- XG (Xg glycoprotein (Xg blood group))

Identifier: GO:1902622
Parent terms: is a regulation of leukocyte migration
Regulates: regulates neutrophil migration
Child terms with annotated genes: regulation of neutrophil chemotaxis (33); negative regulation of neutrophil migration (6); positive regulation of neutrophil migration (32); regulation of neutrophil extravasation (5)
